Tripterygium wilfordii: curated Gene Ontology annotations
Source: UniProt-GOA
Evidence codes: IDA direct assay

diterpenoid biosynthetic process (biological process, GO:0016102)
- TPS10 ((-)-kolavenyl diphosphate synthase TPS10, chloroplastic): involved in, IDA PMID:27801964

terpene synthase activity (molecular function, GO:0010333)
- TPS10: enables, IDA PMID:27801964
